# glucose 6-phosphate metabolic process

Organism: Xenopus laevis
Source: Gene Ontology annotations
Aspect: biological process
Evidence codes: IEA electronic annotation

The chemical reactions and pathways involving glucose 6-phosphate, a monophosphorylated derivative of glucose with the phosphate group attached to C-6.

Genes annotated directly (3):
- rbks.L (ribokinase L homeolog): acts upstream of or within, IEA
- gpi.S (glucose-6-phosphate isomerase S homeolog): acts upstream of or within, IEA
- gpi.L (glucose-6-phosphate isomerase L homeolog): acts upstream of or within, IEA

Further genes annotated to more specific terms (11):
g6pd.L, h6pd.L, h6pd.S, pgd.L, pgls.L, pgls.S, rpe.S, rpia.L, shpk.L, shpk.S, taldo1.L

Identifier: GO:0051156
Synonyms: glucose 6-phosphate metabolism
Parent terms: is a organophosphate metabolic process; is a carbohydrate derivative metabolic process
Child terms with annotated genes: pentose-phosphate shunt (11)
